Gene set: MAP3K1
Organism: Homo sapiens
Source: Harmonizome dataset Hub Proteins Protein-Protein Interactions
Set type: hub protein
Association: protein-hub protein associations from aggregated protein-protein interaction data
Measurement: association by data aggregation
mitogen-activated protein kinase kinase kinase 1, E3 ubiquitin protein ligase. The protein encoded by this gene is a serine/threonine kinase and is part of some signal transduction cascades, including the ERK and JNK kinase pathways as well as the NF-kappa-B pathway. The encoded protein is activated by autophosphorylation and requires magnesium as a cofactor in phosphorylating other proteins. This protein has E3 ligase activity conferred by a plant homeodomain (PHD) in its N-terminus and phospho-kinase activity conferred by a kinase domain in its C-terminus. [provided by RefSeq, Mar 2012] (NCBI Entrez Gene Database, 4214)
Link: http://www.ncbi.nlm.nih.gov/gene/4214

Genes (180):
FASN HADHA RPL4 GSTM1 RPL35 UBE2D3 YWHAZ DCAF7 SNRPF SLC1A5 H4C2 H4C1 MAP3K1 HADHB TUBB SLC25A6 RPS9 MAP3K10 RAC3 EEF1A2 DDB1 NFKBIA YWHAE UBA52 RPL35A
HSPA1L H4C14 UBB H4C16 PAK3 ACTN2 CD82 ECSIT DTX1 H4C5 TUBA3D ARRB2 RPS11 TUBB4A RPS14 NOP2 HSPA9 RPL10A BAG5 CD40 TUBA1A UBE2I DVL2 MAP3K14 MAPK3
GEMIN4 AXIN1 HSP90AB1 HSP90AA1 STAT3 ESR1 CCT3 DNAJA1 RPL37A RPS27 H4C6 GLUD1P5 MYH10 H4C12 RPL7 RAC1 RPL3 MAP4K1 PAK1 USP9X DHX9 RPL18 HSPA8 CCT5 RPS4X
CCT8 FADD RPS8 MAP2K3 IKBKG RPL14 UBE2E1 RPS27A GRB2 H4C4 HSPBP1 RPS16 IRS4 TUBB2B CDC42 TIMM50 AIFM1 BRAF HNRNPM BAG2 ARHGAP4 UBE2D2 MAP4K3 RCN2 LGALS3BP
CHUK MYLK2 HSPA5 RUVBL2 CALM3 MAP2K2 NUCLEOLIN TUBA4A SLC25A5 UBE2W MAPK1 CASP7 ALK H4C3 RPS27L UBC MAP2K1 ACTG1 MAP2K6 PPID CAD H4C11 ARRB1 RAF1 VIM
CDC37 EPPK1 PLK2 FKBP5 TUBB8 DNAJA3 ETS2 MAP4K2 RPS23 MAP2K7 RPS13 SSR4 MAP2K4 RAC2 CASP3 GLUD1 RPL24 RPL10 RPLP2 MAPK8IP3 MAPK8 CALM1 TUBA3C ACTB MYO1D
HSPH1 TCP1 RPL13 EPHA4 CCT6A RIPK1 HSPA6 CALM2 IKBKB RPS6 TUBB6 MAP4K4 H4C13 TRAF3IP2 RPLP0P6 MARS1 RAP1A RPL30 UBE2D4 H4C8 HSP90AA2P H4C9 H4C15 UBE2D1 CCT4
UBE2L6 HSPA1A FLNA TRAF2 MAFA
